Organism: Homo sapiens
Source: Harmonizome dataset HMDB Metabolites of Enzymes
Set type: metabolite
Association: protein-metabolite associations by manual literature curation
Measurement: association by literature curation

Genes (34):
LIPC APOE DGAT1 CD36 LIPE PNLIPRP1 MOGAT2 LPL LIPF MTTP APOA1 LIPG DGAT2 CETP CES1 CPT1B MOGAT1 PNLIP PNPLA3 PNLIPRP2 PLB1 MOGAT3 P4HB APOB CEL
CPT1A MGLL PNPLA4 APOC3 APOA5 LIPA SLC27A1 CPT2 APOA4

Gene set: TG(20:5(5Z,8Z,11Z,14Z,17Z)/20:3n6/20:5(5Z,8Z,11Z,14Z,17Z))
Link: http://www.hmdb.ca/metabolites/HMDB55757
